Ossification of the posterior longitudinal ligament of the spine
Homo sapiens, Enrichr library Rare Diseases GeneRIF ARCHS4 Predictions

Set type: genes associated with a disease
Resource: https://www.ncbi.nlm.nih.gov/gene/about-generif

Genes (200):
ABI3BP, ACTN1, ADAM33, ADAMTS2, ADGRA2, ADM, ANGPTL2, ANXA5, ARHGAP31, B4GALT1, BDKRB2, BGN, BMP1, C1R, C1S, CALD1, CALU, CAV1, CAVIN1, CCDC80, CCN2, CD109, CD151, CD248, CD274,
CD44, CD63, CD81, CDH11, CHPF, CHPF2, CKAP4, CLCF1, CLMP, CNOT12, COL12A1, COL16A1, COL1A1, COL5A1, COL6A2, COL6A3, COPZ2, CREB3L1, CRIM1, CRTAP, CTHRC1, CTSK, CXCL3, CXCL8, CYB5R3,
CYBRD1, DDR2, DRAM1, DSE, ECM1, EFEMP2, EHD1, EHD2, EMILIN1, EMP1, ENG, EVC, EXT1, FAM114A1, FAM20C, FBLN2, FBLN5, FBN1, FKBP10, FKBP9, FN1, FNDC3B, FRMD6, FSTL1, GAS6,
GPR84, HEG1, HTRA1, ICAM1, IER3, IGFBP4, IGFBP6, IL6, IRAK2, ISLR, ITGB1, ITGB5, ITGBL1, ITPRIPL2, JCAD, KANK2, KIRREL1, LAMB2, LAMC1, LAMP1, LATS2, LGALS1, LMNA, LOX, LOXL1,
LOXL2, LPAR1, LRP1, LRP10, LTBP1, LTBP2, MAPKAPK2, METRNL, MFGE8, MGAT1, MMP14, MMP2, MRC2, MRGPRF, MVP, MXRA8, MYL9, MYLK, MYO1C, MYOF, NBL1, NDST1, NFKB1, NIBAN2, NID1,
NINJ1, NT5E, NUCB1, OSMR, PAMR1, PARVA, PCOLCE, PDCD1LG2, PDGFRB, PDLIM7, PFKFB3, PLAUR, PLOD1, PODN, PPARD, PRRX1, PRRX2, PTGS2, PTK7, PTX3, PXDC1, PXDN, RAB11FIP5, RARG, RCN3,
RECK, RHBDF1, RHOC, RRAS, RRBP1, SASH1, SCARF2, SDF4, SEC61A1, SELENOM, SERPINB2, SERPINH1, SH3PXD2A, SHC1, SLC12A4, SLC39A13, SMTN, SNX33, SNX9, SOCS3, SORBS3, SPARC, SPHK1, SPSB1, SRC,
SRPX2, SSC5D, SYDE1, TAGLN, TFE3, TGFB1I1, TGFBI, THBS1, TICAM1, TIMP1, TIMP2, TMBIM1, TMEM119, TNFRSF12A, TNIP1, TNS3, TPM4, TRAM2, TRIP10, TSPAN4, TWIST2, VASN, VEGFC, ZC3H12A, ZCCHC24
